Organism: Homo sapiens
Source: miEAA, GO Annotations indirect mature

microRNAs (470):
hsa-let-7b-5p hsa-miR-1-3p hsa-miR-100-5p hsa-miR-101-3p hsa-miR-103a-3p hsa-miR-105-5p hsa-miR-106a-5p hsa-miR-106b-5p hsa-miR-107 hsa-miR-10a-5p hsa-miR-10b-5p hsa-miR-1180-3p hsa-miR-1205 hsa-miR-1208 hsa-miR-122-5p hsa-miR-1226-5p hsa-miR-122b-3p hsa-miR-1231 hsa-miR-124-3p hsa-miR-1247-3p hsa-miR-1250-3p hsa-miR-1251-3p hsa-miR-1251-5p hsa-miR-1252-5p hsa-miR-1253
hsa-miR-125b-5p hsa-miR-1264 hsa-miR-127-5p hsa-miR-1270 hsa-miR-1275 hsa-miR-1281 hsa-miR-1283 hsa-miR-129-5p hsa-miR-1301-3p hsa-miR-1303 hsa-miR-1304-5p hsa-miR-130a-3p hsa-miR-130b-3p hsa-miR-1321 hsa-miR-1343-5p hsa-miR-135a-5p hsa-miR-135b-5p hsa-miR-136-5p hsa-miR-140-3p hsa-miR-140-5p hsa-miR-142-3p hsa-miR-142-5p hsa-miR-1468-3p hsa-miR-148a-3p hsa-miR-148b-3p
hsa-miR-152-3p hsa-miR-1537-5p hsa-miR-155-5p hsa-miR-15a-5p hsa-miR-15b-5p hsa-miR-16-5p hsa-miR-17-3p hsa-miR-17-5p hsa-miR-181a-5p hsa-miR-181b-5p hsa-miR-181c-5p hsa-miR-181d-5p hsa-miR-185-3p hsa-miR-185-5p hsa-miR-186-3p hsa-miR-186-5p hsa-miR-18a-5p hsa-miR-1909-3p hsa-miR-1909-5p hsa-miR-1911-3p hsa-miR-1911-5p hsa-miR-1914-3p hsa-miR-192-3p hsa-miR-192-5p hsa-miR-195-5p
hsa-miR-196a-3p hsa-miR-196b-5p hsa-miR-1972 hsa-miR-1976 hsa-miR-19a-3p hsa-miR-19b-3p hsa-miR-200a-5p hsa-miR-200b-5p hsa-miR-203b-5p hsa-miR-204-5p hsa-miR-205-5p hsa-miR-20a-5p hsa-miR-20b-5p hsa-miR-21-3p hsa-miR-21-5p hsa-miR-210-3p hsa-miR-211-3p hsa-miR-2113 hsa-miR-215-5p hsa-miR-216a-5p hsa-miR-218-5p hsa-miR-219a-5p hsa-miR-222-3p hsa-miR-26a-5p hsa-miR-27a-3p
hsa-miR-297 hsa-miR-298 hsa-miR-301a-3p hsa-miR-301b-3p hsa-miR-302a-3p hsa-miR-302b-3p hsa-miR-302c-3p hsa-miR-302d-3p hsa-miR-302e hsa-miR-3065-3p hsa-miR-3074-5p hsa-miR-30a-5p hsa-miR-3119 hsa-miR-3130-3p hsa-miR-3133 hsa-miR-3135a hsa-miR-3136-3p hsa-miR-3140-3p hsa-miR-3152-3p hsa-miR-3153 hsa-miR-3154 hsa-miR-3156-3p hsa-miR-3157-5p hsa-miR-3162-5p hsa-miR-3163
hsa-miR-3171 hsa-miR-3175 hsa-miR-3184-3p hsa-miR-3184-5p hsa-miR-3187-3p hsa-miR-32-5p hsa-miR-3200-5p hsa-miR-323b-3p hsa-miR-324-5p hsa-miR-335-5p hsa-miR-337-5p hsa-miR-339-5p hsa-miR-340-5p hsa-miR-34a-5p hsa-miR-3609 hsa-miR-3613-3p hsa-miR-3620-3p hsa-miR-3650 hsa-miR-3662 hsa-miR-3666 hsa-miR-3671 hsa-miR-3672 hsa-miR-3675-3p hsa-miR-3689a-5p hsa-miR-3689b-5p
hsa-miR-3689e hsa-miR-3689f hsa-miR-370-3p hsa-miR-372-3p hsa-miR-373-3p hsa-miR-375-3p hsa-miR-376a-2-5p hsa-miR-377-5p hsa-miR-383-3p hsa-miR-3919 hsa-miR-3926 hsa-miR-3940-5p hsa-miR-3944-5p hsa-miR-3960 hsa-miR-423-3p hsa-miR-423-5p hsa-miR-424-5p hsa-miR-4251 hsa-miR-4252 hsa-miR-4262 hsa-miR-4270 hsa-miR-4274 hsa-miR-4276 hsa-miR-4279 hsa-miR-4286
hsa-miR-4295 hsa-miR-4301 hsa-miR-4302 hsa-miR-432-3p hsa-miR-432-5p hsa-miR-4320 hsa-miR-4329 hsa-miR-4330 hsa-miR-4428 hsa-miR-4433a-3p hsa-miR-4433b-3p hsa-miR-4434 hsa-miR-4435 hsa-miR-4441 hsa-miR-4450 hsa-miR-4456 hsa-miR-4460 hsa-miR-4466 hsa-miR-4467 hsa-miR-4468 hsa-miR-4473 hsa-miR-4475 hsa-miR-4477a hsa-miR-4480 hsa-miR-4484
hsa-miR-4485-3p hsa-miR-4485-5p hsa-miR-4501 hsa-miR-4507 hsa-miR-4509 hsa-miR-450a-5p hsa-miR-4516 hsa-miR-4517 hsa-miR-452-5p hsa-miR-4524a-3p hsa-miR-4525 hsa-miR-4534 hsa-miR-454-3p hsa-miR-455-3p hsa-miR-4638-5p hsa-miR-4645-3p hsa-miR-4654 hsa-miR-4662a-5p hsa-miR-4665-5p hsa-miR-4668-3p hsa-miR-4668-5p hsa-miR-4670-3p hsa-miR-4671-3p hsa-miR-4676-3p hsa-miR-4683
hsa-miR-4691-3p hsa-miR-4693-5p hsa-miR-4697-3p hsa-miR-4701-5p hsa-miR-4708-3p hsa-miR-4711-3p hsa-miR-4711-5p hsa-miR-4712-5p hsa-miR-4718 hsa-miR-4719 hsa-miR-4722-3p hsa-miR-4723-5p hsa-miR-4725-5p hsa-miR-4739 hsa-miR-4742-3p hsa-miR-4756-5p hsa-miR-4764-5p hsa-miR-4766-3p hsa-miR-4767 hsa-miR-4768-3p hsa-miR-4769-5p hsa-miR-4773 hsa-miR-4778-3p hsa-miR-4782-3p hsa-miR-4793-3p
hsa-miR-4796-3p hsa-miR-4797-5p hsa-miR-483-3p hsa-miR-484 hsa-miR-485-3p hsa-miR-490-3p hsa-miR-494-3p hsa-miR-497-3p hsa-miR-497-5p hsa-miR-498-5p hsa-miR-4999-5p hsa-miR-5003-5p hsa-miR-5008-3p hsa-miR-500a-3p hsa-miR-5010-3p hsa-miR-5010-5p hsa-miR-504-3p hsa-miR-504-5p hsa-miR-5047 hsa-miR-508-5p hsa-miR-5089-5p hsa-miR-510-3p hsa-miR-511-3p hsa-miR-513c-5p hsa-miR-514b-5p
hsa-miR-517-5p hsa-miR-5194 hsa-miR-5197-3p hsa-miR-519a-3p hsa-miR-519b-3p hsa-miR-519c-3p hsa-miR-519d-3p hsa-miR-520a-3p hsa-miR-520b-3p hsa-miR-520c-3p hsa-miR-520d-3p hsa-miR-520d-5p hsa-miR-520e-3p hsa-miR-520f-3p hsa-miR-524-5p hsa-miR-526b-3p hsa-miR-532-3p hsa-miR-539-3p hsa-miR-541-3p hsa-miR-545-3p hsa-miR-545-5p hsa-miR-548a-3p hsa-miR-548a-5p hsa-miR-548ab hsa-miR-548ac
hsa-miR-548ad-5p hsa-miR-548ae-5p hsa-miR-548ah-5p hsa-miR-548ak hsa-miR-548am-5p hsa-miR-548ap-5p hsa-miR-548aq-5p hsa-miR-548ar-3p hsa-miR-548ar-5p hsa-miR-548as-3p hsa-miR-548as-5p hsa-miR-548au-5p hsa-miR-548av-5p hsa-miR-548ay-5p hsa-miR-548az-3p hsa-miR-548az-5p hsa-miR-548b-5p hsa-miR-548bb-3p hsa-miR-548bb-5p hsa-miR-548c-3p hsa-miR-548c-5p hsa-miR-548d-3p hsa-miR-548d-5p hsa-miR-548e-3p hsa-miR-548f-3p
hsa-miR-548h-3p hsa-miR-548h-5p hsa-miR-548i hsa-miR-548j-5p hsa-miR-548k hsa-miR-548l hsa-miR-548n hsa-miR-548o-5p hsa-miR-548p hsa-miR-548s hsa-miR-548t-5p hsa-miR-548w hsa-miR-548y hsa-miR-548z hsa-miR-553 hsa-miR-5582-3p hsa-miR-5586-3p hsa-miR-5587-5p hsa-miR-559 hsa-miR-567 hsa-miR-5698 hsa-miR-5702 hsa-miR-5703 hsa-miR-577 hsa-miR-583
hsa-miR-588 hsa-miR-590-3p hsa-miR-607 hsa-miR-6075 hsa-miR-6081 hsa-miR-6132 hsa-miR-615-3p hsa-miR-616-3p hsa-miR-620 hsa-miR-625-5p hsa-miR-627-5p hsa-miR-630 hsa-miR-637 hsa-miR-6507-3p hsa-miR-651-3p hsa-miR-6512-3p hsa-miR-653-5p hsa-miR-654-5p hsa-miR-663a hsa-miR-6718-5p hsa-miR-6720-5p hsa-miR-6721-5p hsa-miR-6722-3p hsa-miR-6727-3p hsa-miR-6732-3p
hsa-miR-6733-3p hsa-miR-6733-5p hsa-miR-6734-5p hsa-miR-6737-3p hsa-miR-6738-5p hsa-miR-6739-5p hsa-miR-6741-5p hsa-miR-6747-3p hsa-miR-6748-5p hsa-miR-675-5p hsa-miR-6751-5p hsa-miR-6752-5p hsa-miR-6753-5p hsa-miR-6754-5p hsa-miR-6760-3p hsa-miR-6760-5p hsa-miR-6761-5p hsa-miR-6766-3p hsa-miR-6769a-5p hsa-miR-6769b-5p hsa-miR-6770-5p hsa-miR-6771-3p hsa-miR-6776-5p hsa-miR-6777-5p hsa-miR-6778-3p
hsa-miR-6783-5p hsa-miR-6793-3p hsa-miR-6801-5p hsa-miR-6803-5p hsa-miR-6804-3p hsa-miR-6809-5p hsa-miR-6816-3p hsa-miR-6834-3p hsa-miR-6834-5p hsa-miR-6835-5p hsa-miR-6836-5p hsa-miR-6838-3p hsa-miR-6838-5p hsa-miR-6842-5p hsa-miR-6849-3p hsa-miR-6850-3p hsa-miR-6852-5p hsa-miR-6858-3p hsa-miR-6861-5p hsa-miR-6864-3p hsa-miR-6870-5p hsa-miR-6871-3p hsa-miR-6875-3p hsa-miR-6878-5p hsa-miR-6882-3p
hsa-miR-6889-3p hsa-miR-6889-5p hsa-miR-6892-5p hsa-miR-6893-3p hsa-miR-7110-5p hsa-miR-7111-5p hsa-miR-7112-3p hsa-miR-7112-5p hsa-miR-7113-5p hsa-miR-7152-5p hsa-miR-7155-3p hsa-miR-7156-3p hsa-miR-7157-3p hsa-miR-759 hsa-miR-766-3p hsa-miR-769-3p hsa-miR-770-5p hsa-miR-7703 hsa-miR-7845-5p hsa-miR-7851-3p hsa-miR-7853-5p hsa-miR-8054 hsa-miR-8055 hsa-miR-8063 hsa-miR-8070
hsa-miR-8072 hsa-miR-8081 hsa-miR-8082 hsa-miR-8485 hsa-miR-873-3p hsa-miR-877-5p hsa-miR-885-5p hsa-miR-892a hsa-miR-892c-3p hsa-miR-922 hsa-miR-92a-2-5p hsa-miR-92a-3p hsa-miR-92b-3p hsa-miR-93-3p hsa-miR-93-5p hsa-miR-936 hsa-miR-937-5p hsa-miR-939-5p hsa-miR-96-3p hsa-miR-98-5p

microRNA set: microtubule plus-end binding (GO:0051010)
